GOBP_MEMORY
Homo sapiens, MSigDB 2026.2.Hs, GO biological process

memory

Exact source: GO:0007613

Members (87):
CUX2, JPH3, KAT2B, EIF4EBP2, YTHDF1, TUBA1A, PRNP, RELN, MAP1A, KLK8, LCN2, SRF, ATXN1, KAT2A, LRRN4, NETO1, SYT11, HTR2A, CHRNA7, PLCB1, DRD2, TH, CIC, PLK2, EGR1,
SLC8A3, ARC, SERPINF1, CHRNB2, PTN, ATXN1L, CAMK4, ATAD1, MDK, ABCC8, PSEN1, MUSK, DRD1, CPEB3, INSR, FOXO6, CALB1, BLOC1S6, VLDLR, SLC8A2, EIF2AK4, KCNK4, KCNK2, TAFA2, TAC1,
SHANK1, NFATC4, NPAS4, MAPT, SHANK3, SLC6A4, SCN2A, FOS, TACR1, APOE, OXT, PGRMC1, SYT4, PPP3CB, SLC2A4, LDLR, RASGRF1, ADNP, SHISA7, NTF4, SLC6A1, ACSS2, APP, RGS14, ADCY8,
GHSR, ABCA7, GRIA1, TREM2, CAMK2N1, FGF13, FEN1, LGMN, CEBPB, SLC1A1, CREB1, PJA2
